# Zfp248 (zinc finger protein 248)

Organism: Mus musculus
Source: DoRothEA, low-confidence levels D and E
Confidence scale: A (highest, curated) to E (lowest, predicted from motifs or co-expression)

Confidence E, positive mode of regulation (357):
Tbc1d24, Cbfa2t2, Phf6, Yeats2, Zfy2, Zranb2, Ccdc30, Mks1, Nagk, Crocc, Bbs1, Kdm4c, Tube1, Gls, Gnrh1, Zfp518a, Ercc3, Extl2, Zfp84, Hp1bp3, Anapc5, Ric8b, Mtrfr, Ino80e, Armcx2,
Dtx3, Zscan26, Hsd17b7, Ccdc81, Emsy, Czib, Drc3, Mss51, Fbf1, Arhgef33, Ophn1, Akt2, Nek9, Hemk1, Dlg4, Cdk10, Rccd1, Zfp78, Rbm5, Crmp1, Pnisr, Ptcd3, Rad54b, Tmem170, Ssty2,
Pcmtd1, Rbm4b, Metap1d, Plekha8, Amt, Jrkl, Tra2a, Chordc1, Gdap2, Fastkd1, Trim52, Zglp1, Zfp457, Pms1, Hdac6, Cdk20, Kat2a, Rabl2, Dgke, Thoc1, Ak9, Max, B020011L13Rik, Kctd7, Ptpdc1,
Pcid2, Leap2, Ift20, Zfp647, Trmt13, Slc38a6, Ift80, Luc7l3, Ift172, Cibar1, Napsa, Ap3m2, Ubqlnl, Tet1, Zbtb26, Snhg4, Cep164, Bglap2, Pdcd7, Atm, Dnase1, Spice1, Ccdc146, Ercc6, Thap2,
Ankrd10, Rsrp1, Napepld, Elp2, Zfp790, Cep162, Cdrt4, Cep78, Ccdc154, Echdc2, Spin2g, Supt20, Ep400, Atxn2, C2cd5, Zfy1, Dnaaf10, Rbm12b2, Pogz, Acap3, Scml2, Cep135, Klc4, Dffb, Zfp386,
Setd4, Fam111a, Tial1, Snrnp48, Dmtf1l, Snapc3, Slc35a1, Tubd1, Zfp61, Lrrc37a, 1700030K09Rik, Brd8dc, Gkap1, Smim8, Slc23a3, Ndufaf7, Zfp62, Klhdc1, Ssty1, Intu, Tro, Cep57l1, Catsperh, Atp6v1g2, Tmem260,
Xaf1, Caprin2, Elmod3, Mrps25, Napb, E2f5, Trp53bp1, Ppp1r21, Vps45, 6820408C15Rik, Brd8, Anks3, Ttc14, Spin2e, Fgf17, Crlf3, Fam133b, Slc15a2, Tardbp, Luc7l, Parp16, Prpf39, Fgfr1op2, Nsun6, Zfp738,
Glipr1l2, Fbxl2, Stk38, Bglap, Klc1, Bbs9, Khdc4, Kcnip2, Cep43, Stx16, Csrnp3, Ints4, Katnbl1, Dnase1l2, Klf8, Cldn18, Nol12, Crip3, Plpp5, Spef2, Aaas, Nicn1, Csad, Vamp1, Nisch,
Cpap, Usp21, Tbck, Pagr1a, Bhlhb9, Cep44, Ppox, Fignl1, Rhd, Bivm, Zfp780b, Dzip3, Trim68, Spin2f, Slc35e2, Lman2l, Mitd1, Rftn2, Invs, Tmem42, Zfp236, Zfp14, Elp1, Rbm12b1, Phc1,
Flt3l, Cops7b, Tia1, Fam149b, Cfap298, Tnrc6a, Abcd4, Mettl4, Zfp512, Hmbox1, Efhc1, Zfp692, Glcci1, Gnpat, Flrt2, Ccs, Herc4, Osgepl1, Fam227a, Map3k4, Eed, Zfp605, Zfp595, Mt2, Ranbp10,
Ppt2, Slc25a30, Stab2, Zfp2, Zbtb25, Cfap44, Yjefn3, Nsd3, Ubn2, Pan2, Prepl, Stk36, Ttc3, Igip, Arl10, Supt7l, Ttll3, Galt, Ccdc14, Flrt1, Pcnx4, Tmem63a, 4933427D14Rik, Kif3a, Zfp558,
Ccdc66, Uba6, Ccdc159, Mak, Hemk2, Rbm6, Agk, Msantd2, Tbcd, Hmgn1, Lpcat3, Nmrk1, Rad52, Katnal2, Slc25a14, Efcab7, Dnajb4, Ercc5, Zfp638, Zfp182, Rpgrip1l, Bglap3, Cep97, N4bp2l2, Ift46,
Casd1, Cep290, Mtmr11, Rbm14, Dmtf1, Acyp1, Gab1, Mphosph8, Zfp141, Lrch3, Ifrd1, Creld1, Rnf144a, Ints3, Pagr1b, Ddx28, Mcmdc2, Sh3yl1, Rpe, Zfp354b, Srsf1, Fancl, Arl6, Dcaf17, Ints8,
Vps8, Trmt10b, Tbx19, Tmem50b, Cldn15, Hikeshi, Entpd1, Pus10, Etnk1, Rcbtb2, Cdc16, Zfp445, Wdr27, Kif27, Abcc5, Ap4m1, Wdr59, Aadat, Scai, Pm20d2, Zfp953, Zfp719, Ofd1, Sema4f, Zfp667,
Clk1, Fam227b, Gabbr1, Uqcc1, Spin2d, Atp6ap1l, Usp28
